Relations of Homo sapiens CEPT1 in MSigDB transcription factor motif sets, through Pathway Commons

CEPT1 has its expression controlled by CEBPA; CEBPB; FOXF2; HNF1A; HSF1; JUN; LEF1; NFIL3; PAX4.